Organism: Homo sapiens
Source: Enrichr library DisGeNET
Set type: genes associated with a disease
Resource: https://www.disgenet.org

Genes (23):
ABO, AR, ATM, BRCA1, BRCA2, BRCA3, CHEK2, CRLS1, CYP19A1, DRD2, ERBB2, ESR1, FHIT, GALNT12, LRP2, MCF2L, NBN, NLRP2, PALB2, PTEN, RAD51C, RPS6KA3, TP53

Set: bilateral breast cancer
